male genitalia morphogenesis (GO:0048808)
Drosophila melanogaster, FlyEnrichr library GO Biological Process 2018

Set type: genes annotated to a Gene Ontology biological process

Genes (19):
- scaf (scarface)
- br (broad)
- Pvr (PDGF- and VEGF-receptor related)
- otk2 (off-track2)
- rpr (reaper)
- Fas2 (Fasciclin 2)
- Uvrag (UV-resistance associated gene)
- hep (hemipterous)
- Myo31DF (Myosin 31DF)
- N (Notch)
- tnc (tenectin)
- Vps25 (Vacuolar protein sorting 25)
- Rab5 (Rab5)
- bsk (basket)
- mys (myospheroid)
- slpr (slipper)
- Myo61F (Myosin 61F)
- puc (puckered)
- otk (off-track)
